Transcription factor: POU3F1 (POU class 3 homeobox 1)
Species: Homo sapiens
Database: ChEA3 tissue library, urinary
Content: genes co-expressed with the factor in samples of this tissue

Co-expressed genes (300):
FGF3, TH, RP11-402P6.15, CTC-459F4.7, TMEM278, CRHR2, RP11-402P6.9, KRTAP3-4P, TTLL8, CH17-248H7.3, RP11-589M2.1, ANKRD65, CTD-2557P19.4, ST6GALNAC2P1, DUX4L17, GJD3, RP11-358N4.3, RP11-374M1.10, RP11-632K20.6, PRR20C, H4C6, CH507-254M2.6, MMEL1, PRR20A, PRR20B,
PRR20D, PRR20E, CHEK2P2, H2BC9, IGHVII-1-1, PADI6, OR2Z1, H3C7, H3C8, GOLGA6L16P, NEFHP1, PWWP2B, CLCN1, H2AC16, RP11-250H24.2, DUX4L18, RP11-492C2.1, TSPY10, ACE3P, ANHX, SIGLEC27P, H2BC14, CU104787.1, H4C1, H1-1,
DUX4L16, CTAG1B, CEBPA, GOLGA6L2, CARD9, AC018755.16, CIB3, H4C14, SRMS, DUX4L9, GAB4, BPIFB3, DUX4L34, CGB2, SALL4P6, RP13-279N23.2, KRTAP21-4P, H4C13, PPP1R26P5, RP11-757F18.3, SPATA31A3, TBX1, FAM166AP5, CSPG4P3Y, CLUHP11,
H3C1, KIR3DL1, RP5-1121H13.1, DUX4L19, RP11-1212A22.7, SOX21, OVOL2, NUTM1, H1-3, CT476828.21, CT476828.5, PDX1, AQP12B, RBBP8NL, TBC1D28, RP11-1360M22.10, KLF18, IRX1P1, CTAG1A, RP11-12A20.6, H4C4, DRD3, RP11-262H14.5, RP11-160K17.1, FAM231C,
AC009892.2, GNAT1, DUX4L4, CLUHP8, KIR2DS4, NR2F6, GS1-388B5.8, GMIP, MAGEA2B, FRAT2, GRIN2D, H4C11, LRFN2, VENTXP2, GRK1, DUX4L25, RARRES2P7, THEM6, ARHGAP23P1, AGAP3, ADAMTS7P3, DUX4L26, SLC16A8, RP11-97O12.3, H2AC21,
REXO1L6P, PLXNA1, IFNL4, DUX4L33, TSPY3, PNCK, GUCY2D, IER5, SLC45A3, SH3BP1, RP1-85D24.1, FAM197Y7, VN1R4, CT476828.20, H3C3, TLNRD1, CBLC, RP11-107C16.2, IGKV2OR2-10, ETV3L, EXOGP1, AC105342.1, CAPS, H4C2, OSBP2,
CCL3P1, CACNG6, GPR78, RP11-147B8.4, MB, URI1, OR10P1, PROKR2, MROH5, POU2AF2, MROH4P, CORO2A, RP11-383B24.3, FOXJ1, MKRN6P, ALDH16A1, CEACAM3, PTPRU, IFNL3P1, AC079355.1, SIGLEC30P, RP11-432M8.5, ABHD17B, SOWAHB, TULP1,
POU3F2, KCNN4, EPHA1, RP11-15J23.1, RP1-85D24.2, MFSD2A, MSX2, RP11-822E23.6, COL11A2P1, CYP2F1, PLEKHF1, ABCC11, RP11-795A2.2, AC009477.7, RNF223, FAM197Y8, MRM3P1, RP11-763B22.7, PHLDB3, RP11-34P13.16, RAI1, AC226150.3, SLC7A15P, NCAN, ALPG,
FRAT1, WNT7B, MYBPC2, CDC42BPG, SREBF1, ADA, AC104057.1, CALHM3, PRAMEF30P, TNN, CSTP2, PLEKHH3, PVRIG2P, AC006987.6, EPHB6, WRNIP1, H4C8, RP11-81M19.3, POLR1D, H2BC3, WASH6P, RP11-706C16.13, UNC93B1, WNK2, RARG,
NELFA, CTD-2135J3.4, CACNA1I, CH507-42P11.2, TGM5, RBPJL, TEKTL1, RGS19, RP11-434C1.4, KRT17P1, CPNE9, PYM1, HMGA1P7, ALOX15, TMEM238, RP1-34B20.21, TFAP2C, SLC8A2, OR6N1, PTGER4, AC104073.1, GMDS, H4C16, CFAP77, PHLPP1,
OR2G2, LRP11, MGAT3, KCNH4, ARHGAP23, RNPEP, TACC3, DUXAP2, RP11-540B6.3, NXPH4, TMEM151B, EPN3, BLOC1S4, BCAN, PLEKHG6, HCN4, TULP2, MAS1LP1, USP17L9P, RP11-216M21.1, DEF6, LINC02914, CYP2S1, EDARADD, CTU1,
ONECUT3, SOHLH1, TRBV12-5, RP11-452D2.2, CLDN4, RP11-253M7.3, PCNX3, SNTG1, RP11-541H12.1, DLGAP3, C4orf50, STRN4, STK11, CCDC63, ZNF74, GPR32P1, TMC6, CATSPER4, H3C13, TMEM121B, LEMD2, TRBV30, UPK3B, MDFI, FCRLB
